Phenotype: Crowded carpal bones
Species: Homo sapiens
Database: Human Phenotype Ontology gene annotations
Identifier: HP:0006180
Parent terms: is a Abnormal carpal morphology

Genes with this phenotype in their diseases (1):
- NOTCH2 (notch receptor 2): acroosteolysis dominant type (OMIM:102500)
